# Hip Pain

Organism: Homo sapiens
Source: Harmonizome dataset DisGeNET Gene-Phenotype Associations
Set type: phenotype
Association: gene-phenotype associations curated from genetic association studies
Measurement: genetic association by data aggregation from genome-wide association and other genetic association studies

Genes (21):
- ATF3 (activating transcription factor 3)
- CCL22 (C-C motif chemokine ligand 22)
- FIP1L1 (factor interacting with PAPOLA and CPSF1)
- AIM2 (absent in melanoma 2)
- TRPV4 (transient receptor potential cation channel subfamily V member 4)
- IFNG (interferon gamma)
- COL2A1 (collagen type II alpha 1 chain)
- BSCL2 (BSCL2 lipid droplet biogenesis associated, seipin)
- BEST1 (bestrophin 1)
- COMP (cartilage oligomeric matrix protein)
- VCP (valosin containing protein)
- HNRNPA1 (heterogeneous nuclear ribonucleoprotein A1)
- CRYBG1 (crystallin beta-gamma domain containing 1)
- PDGFRA (platelet derived growth factor receptor alpha)
- RHAG (Rh associated glycoprotein)
- ACR (acrosin)
- HNRNPA2B1 (heterogeneous nuclear ribonucleoprotein A2/B1)
- ADAM11 (ADAM metallopeptidase domain 11)
- SLC45A2 (solute carrier family 45 member 2)
- AURKB (aurora kinase B)
- DMD (dystrophin)

Link: https://www.disgenet.org/browser/0/1/0/C4551516
